GO term: regulation of translation initiation in response to endoplasmic reticulum stress
Species: Gallus gallus
Database: Gene Ontology annotations
Description: Any process that modulates the frequency, rate or extent of translation initiation, as a result of endoplasmic reticulum stress.
Identifier: GO:0036491
Synonyms: regulation of translation initiation in response to ER stress
Parent terms: is a regulation of translation in response to endoplasmic reticulum stress; is a regulation of translational initiation in response to stress
Child terms with annotated genes: positive regulation of translation initiation in response to endoplasmic reticulum stress (1)
Aspect: biological process
Evidence codes: IEA electronic annotation

Genes annotated directly (1):
- NCK1 (NCK adaptor protein 1): involved in, IEA

Further genes annotated to more specific terms (1):
- DNAJC3 (DnaJ heat shock protein family (Hsp40) member C3)
